Organism: Bos taurus
Source: Gene Ontology annotations
Aspect: biological process
Evidence codes: IBA biological aspect of ancestor; IEA electronic annotation; ISS sequence or structural similarity

Genes annotated directly (3):
- PDE2A (phosphodiesterase 2A): involved in, ISS; IBA
- PDE5A (phosphodiesterase 5A): involved in, ISS; IEA
- PDE9A (phosphodiesterase 9A): involved in, IEA

GO term: cGMP catabolic process
The chemical reactions and pathways resulting in the breakdown of cyclic GMP, guanosine 3',5'-phosphate.
Identifier: GO:0046069
Synonyms: cGMP breakdown; cGMP catabolism; cGMP degradation
Parent terms: is a purine ribonucleotide catabolic process; is a cyclic nucleotide catabolic process; is a cGMP metabolic process
